Organism: Caenorhabditis elegans
Source: Alliance of Genome Resources curated wild-type expression

Genes expressed here (1):
- lin-12 (lin-12/Notch intracellular domain): (Nematoda Life Stage, in situ reporter) PMID:8647389

Structure: Z1.paapaaa hermaphrodite
Anterior epithelial sheath cell of proximal arms, have muscle fibers, of pedigree Z1.paapaaa.
Identifier: WBbt:0004490
Parent terms: is a anterior epithelial sheath cell of proximal gonadal arms
